Organism: Homo sapiens
Source: Rat Genome Database disease ontology annotations
Evidence codes: IAGP association of genotype and phenotype

Genes annotated directly (1):
- IQSEC2 (IQ motif and Sec7 domain ArfGEF 2): IAGP from ClinVar PMID:15197169; IAGP from ClinVar PMID:16199547; IAGP from ClinVar PMID:18414213; 5 more

Disease: Atkin Syndrome
Identifier: DOID:9004603
Synonyms: Atkin-Flaitz-Patil-Smith syndrome; Atkin-Flaitz syndrome; X-linked mental retardation, Atkin type; X-linked mental retardation, nonspecific; X-linked mental retardation, nonspecific, type 1; X-linked mental retardation syndrome, Atkin type
Parent terms: is a syndrome; is a X-Linked Intellectual Developmental Disorders
